Organism: Danio rerio
Source: Alliance of Genome Resources disease annotations
Further genes annotated only to more specific terms: 566
Evidence codes: IEA electronic annotation

Associated genes (41):
- abat (4-aminobutyrate aminotransferase): implicated via orthology, IEA based on Abat (Rno)
- bdnf (brain derived neurotrophic factor): marker via orthology, IEA based on Bdnf (Rno); IEA based on BDNF (Hsa)
- edn1 (endothelin 1): implicated via orthology, IEA based on EDN1 (Hsa)
- eftud2 (elongation factor Tu GTP binding domain containing 2): implicated via orthology, IEA based on EFTUD2 (Hsa)
- egf (epidermal growth factor): implicated via orthology, IEA based on EGF (Hsa)
- fdxr (ferredoxin reductase): implicated via orthology, IEA based on ARH1 (Sce)
- fgf2 (fibroblast growth factor 2): implicated via orthology, IEA based on FGF2 (Hsa) | marker via orthology, IEA based on Fgf2 (Rno)
- fgfr1a (fibroblast growth factor receptor 1a): implicated via orthology, IEA based on Fgfr1 (Rno)
- fgfr1b (fibroblast growth factor receptor 1b): implicated via orthology, IEA based on Fgfr1 (Rno)
- foxc1a (forkhead box C1a): implicated via orthology, IEA based on FOXC1 (Hsa)
- foxc1b (forkhead box C1b): implicated via orthology, IEA based on FOXC1 (Hsa)
- fscn2a (fascin actin-bundling protein 2, retinal a): implicated via orthology, IEA based on Fscn2 (Mmu)
- fscn2b (fascin actin-bundling protein 2, retinal b): implicated via orthology, IEA based on Fscn2 (Mmu)
- gja1a (gap junction protein alpha 1a): implicated via orthology, IEA based on GJA1 (Hsa)
- gja1b (gap junction protein alpha 1b): implicated via orthology, IEA based on GJA1 (Hsa)
- gjb8 (gap junction protein beta 8): implicated via orthology, IEA based on GJB2 (Hsa), GJB6 (Hsa)
- grin2aa (glutamate ionotropic receptor NMDA type subunit 2A a): marker via orthology, IEA based on Grin2a (Rno)
- hgfa (hepatocyte growth factor a): implicated via orthology, IEA based on HGF (Hsa)
- hgfb (hepatocyte growth factor b): implicated via orthology, IEA based on HGF (Hsa)
- hoxa2b (homeobox A2b): implicated via orthology, IEA based on HOXA2 (Hsa)
- il10 (interleukin 10): implicated via orthology, IEA based on Il10 (Rno)
- il4r.1 (interleukin 4 receptor, tandem duplicate 1): implicated via orthology, IEA based on IL4R (Hsa)
- il6 (interleukin 6 (interferon, beta 2)): marker via orthology, IEA based on Il6 (Rno)
- mthfr (methylenetetrahydrofolate reductase (NAD(P)H)): implicated via orthology, IEA based on MTHFR (Hsa)
- mtr (5-methyltetrahydrofolate-homocysteine methyltransferase): implicated via orthology, IEA based on MTR (Hsa)
- myo7aa (myosin VIIAa): implicated via orthology, IEA based on ck (Dme)
- myo7ab (myosin VIIAb): implicated via orthology, IEA based on ck (Dme)
- pde5ab (phosphodiesterase 5A, cGMP-specific, b): implicated via orthology, IEA based on Pde5a (Rno)
- si:ch211-255f4.1 (si:ch211-255f4.1): implicated via orthology, IEA based on ZSCAN10 (Hsa)
- six1a (SIX homeobox 1a): implicated via orthology, IEA based on SIX1 (Hsa)
- six1b (SIX homeobox 1b): implicated via orthology, IEA based on SIX1 (Hsa)
- slc26a5 (solute carrier family 26 member 5): implicated via orthology, IEA based on SLC26A5 (Hsa)
- tlr2 (toll-like receptor 2): implicated via orthology, IEA based on TLR2 (Hsa)
- tlr4ba (toll-like receptor 4b, duplicate a): implicated via orthology, IEA based on TLR4 (Hsa)
- tlr9 (toll-like receptor 9): implicated via orthology, IEA based on TLR9 (Hsa)
- tnfa (tumor necrosis factor a (TNF superfamily, member 2)): marker via orthology, IEA based on Tnf (Rno)
- ucp2 (uncoupling protein 2): marker via orthology, IEA based on Ucp2 (Rno)
- ucp3 (uncoupling protein 3): marker via orthology, IEA based on Ucp3 (Rno)
- ush1c (Usher syndrome 1C): implicated via orthology, IEA based on USH1C (Hsa)
- vegfaa (vascular endothelial growth factor Aa): marker via orthology, IEA based on Vegfa (Rno)
- vegfab (vascular endothelial growth factor Ab): marker via orthology, IEA based on Vegfa (Rno)

Disease: auditory system disease
A sensory system disease that is characterized by auditory dysfunction located in the auditory system.
Identifier: DOID:2742
Synonyms: ear and mastoid disease; ear disease; ear diseases; otological disease; otological diseases; otologic disease
Parent terms: is a sensory system disease; is a Otorhinolaryngologic Diseases
Child terms with annotated genes: tarsal-carpal coalition syndrome (2); tympanosclerosis (3); retrocochlear disease (42); inner ear disease (442); external ear disease (6); middle ear disease (94); Congenital Microtia (10); Hearing Disorders (473); Otitis (88)
